Organism: Mus musculus
Source: Mouse Genome Informatics, Mammalian Phenotype annotations of single-gene genotypes

Genes whose perturbation gives this phenotype (26):
- Nid1 (nidogen 1): Nid1<tm1Dong>/Nid1<tm1Dong> PMID:12480912
- Cacna1a (calcium channel, voltage-dependent, P/Q type, alpha 1A subunit): Cacna1a<tg>/Cacna1a<tg> PMID:13950100
- Npy (neuropeptide Y): Npy<tm1Rpa>/Npy<tm1Rpa> PMID:8632796
- Unc13b (unc-13 homolog B): Unc13b<tm2Bros>/Unc13b<tm2Bros> PMID:12070347
- Slc2a1 (solute carrier family 2 (facilitated glucose transporter), member 1): Slc2a1<tm1Dcdv>/Slc2a1<+> PMID:16497725; Slc2a1<Rgsc200>/Slc2a1<+> PMID:31399478
- Neurod2 (neurogenic differentiation 2): Neurod2<tm1Tap>/Neurod2<+> PMID:11356028
- Bmi1 (Bmi1 proto-oncogene, polycomb ring finger): Bmi1<tm1Brn>/Bmi1<tm1Brn> PMID:7926765
- Usf2 (upstream transcription factor 2): Usf2<tm1Msw>/Usf2<tm1Msw> PMID:9520440
- Gnao1 (guanine nucleotide binding protein, alpha O): Gnao1<tm1Ejne>/Gnao1<tm1Ejne> PMID:9050846
- Cntn2 (contactin 2): Cntn2<tm1Fuka>/Cntn2<tm1Fuka> PMID:11178983
- Iqsec2 (IQ motif and Sec7 domain 2): Iqsec2<em1Csbg>/Iqsec2<+> PMID:31439632; Iqsec2<em1Csbg>/Y PMID:31439632
- Htr2c (5-hydroxytryptamine (serotonin) receptor 2C): Htr2c<tm1Jul>/Y PMID:7700379
- Usf1 (upstream transcription factor 1): Usf1<tm1Msw>/Usf1<tm1Msw> PMID:9520440
- Eif2b4 (eukaryotic translation initiation factor 2B, subunit 4 delta): Eif2b4<tm1.1Vdk>/Eif2b4<tm1.1Vdk> PMID:26974157
- Mecp2 (methyl CpG binding protein 2): Mecp2<tm1Pplt>/Y PMID:16467389
- Akt3 (Akt serine/threonine kinase 3): Akt3<Nmf350>/Akt3<+> PMID:21159799
- Kcnc2 (potassium voltage gated channel, Shaw-related subfamily, member 2): Kcnc2<tm1Rudy>/Kcnc2<tm1Rudy> PMID:11124984
- Gabbr1 (gamma-aminobutyric acid type B receptor subunit 1): Gabbr1<tm1Pngl>/Gabbr1<tm1Pngl> PMID:11414794
- Camk2a (calcium/calmodulin-dependent protein kinase II alpha): Camk2a<tm1.1Oyam>/Camk2a<tm1.1Oyam> PMID:19515929; Camk2a<tm1.1Oyam>/Camk2a<+> PMID:19515929
- Eef1a2 (eukaryotic translation elongation factor 1 alpha 2): Eef1a2<em1Abb>/Eef1a2<em1Abb> PMID:32160274
- Kcnab2 (potassium voltage-gated channel, shaker-related subfamily, beta member 2): Kcnab2<tm1Kmc>/Kcnab2<tm1Kmc> PMID:11825900
- Neurod1 (neurogenic differentiation 1): Neurod1<tm1Mjts>/Neurod1<tm1Mjts> PMID:10639171
- Eif2b5 (eukaryotic translation initiation factor 2B, subunit 5 epsilon): Eif2b5<tm1.1Vdk>/Eif2b5<tm1.1Vdk> PMID:26974157
- Sox10 (SRY (sex determining region Y)-box 10): Sox10<gt>/Sox10<gt> PMID:3855546
- Cplx1 (complexin 1): Cplx1<tm2Bros>/Cplx1<tm2Bros> PMID:11163241
- Mbp (myelin basic protein): Mbp<shi-mld>/Mbp<shi-mld> PMID:599283

Phenotype: sporadic seizures
occasional seizures occurring at irregular intervals
Identifier: MP:0000951
Synonyms: spontaneous seizures
Parent terms: is a seizures
